microRNA set: GO0070652 haus complex
Species: Mus musculus
Database: miEAA, miRWalk GO mature

microRNAs (3):
- mmu-miR-136-5p
- mmu-miR-297a-5p
- mmu-miR-301b-3p
